Organism: Drosophila melanogaster
Source: Alliance of Genome Resources curated wild-type expression

Genes expressed here (3):
- Calx (Na/Ca-exchange protein): (adult stage, immunohistochemistry) PMID:26028119
- nompA (no mechanoreceptor potential A): (adult stage, in situ reporter) PMID:26028119
- Trpgamma (Transient receptor potential cation channel gamma): (adult stage, in situ reporter) PMID:26028119; (adult stage, immunohistochemistry) PMID:26028119

Structure: femoral chordotonal organ scolopale cell
Scolopale cell that ensheathes the dendrites of a pair of femoral chordotonal neurons (Mamiya et al., 2023).
Identifier: FBbt:00052630
Parent terms: is a scolopale cell; part of femoral chordotonal organ scolopidium
